Organism: Oryza sativa
Source: Plant Cell Marker DataBase
Tissue: seed

Markers, experimental evidence (4):
- LOC4348238 (DNA polymerase epsilon subunit C): PMID 31211389
- LOC_Os03g25350: PMID 26398804
- LOC_Os03g28330: PMID 10555303
- LOC_Os09g19850: PMID 21409497

Cell type: aleurone layer, seed
Plant Ontology: PO:0005360
